Organism: Canis lupus familiaris
Source: Gene Ontology annotations
Aspect: biological process
Evidence codes: IEA electronic annotation

Genes annotated directly (2):
- GLUL (glutamate-ammonia ligase): involved in, IEA
- NVL (nuclear VCP like): involved in, IEA

Further genes annotated to more specific terms (2):
POLR1A, TERT

GO term: regulation of protein localization to nucleolus
Any process that modulates the frequency, rate or extent of protein localization to nucleolus.
Identifier: GO:1904749
Synonyms: regulation of protein localisation in nucleolus; regulation of protein localisation to nucleolus; regulation of protein localization in nucleolus
Parent terms: is a regulation of protein localization to nucleus
Regulates: regulates protein localization to nucleolus
Child terms with annotated genes: negative regulation of protein localization to nucleolus (1); positive regulation of protein localization to nucleolus (1)
